short-chain 2-methyl fatty acyl-CoA dehydrogenase activity
Aspergillus nidulans FGSC A4, Gene Ontology annotations

Catalysis of the reaction: Catalysis of the reaction: a short-chain 2-methyl fatty acyl-CoA + H+ + oxidized [electron-transfer flavoprotein] = a short-chain (2E)-2-methyl-2-enoyl-CoA + reduced [electron-transfer flavoprotein].

Identifier: GO:0003853
Parent terms: is a short-chain fatty acyl-CoA dehydrogenase activity
Aspect: molecular function
Evidence codes: IEA electronic annotation

Genes annotated directly (1):
- ANIA_00824 (protein scdA): enables, IEA
